Organism: Homo sapiens
Source: miEAA, TransmiR Transcription factors precursor

microRNAs (302):
hsa-mir-4524b hsa-mir-1292 hsa-mir-663b hsa-mir-613 hsa-mir-128-2 hsa-mir-216b hsa-mir-6502 hsa-mir-3677 hsa-mir-3188 hsa-mir-3115 hsa-mir-1303 hsa-mir-1302-9 hsa-mir-191 hsa-mir-6789 hsa-mir-3142 hsa-mir-6859-3 hsa-mir-4742 hsa-mir-6877 hsa-mir-3064 hsa-mir-4782 hsa-mir-7111 hsa-mir-1284 hsa-mir-1296 hsa-mir-548d-1 hsa-mir-4448
hsa-mir-646 hsa-mir-6506 hsa-mir-7705 hsa-mir-4796 hsa-mir-6811 hsa-mir-647 hsa-mir-1302-5 hsa-mir-4756 hsa-mir-3978 hsa-mir-5579 hsa-mir-5001 hsa-mir-217 hsa-mir-3610 hsa-mir-214 hsa-mir-6828 hsa-mir-581 hsa-mir-1184-1 hsa-mir-940 hsa-mir-3614 hsa-mir-4804 hsa-mir-3648-2 hsa-mir-1183 hsa-mir-503 hsa-mir-4762 hsa-mir-1281
hsa-mir-8057 hsa-mir-708 hsa-mir-661 hsa-mir-6826 hsa-mir-3119-1 hsa-mir-632 hsa-mir-6721 hsa-mir-548am hsa-mir-6844 hsa-mir-6775 hsa-mir-6762 hsa-mir-190a hsa-mir-3910-1 hsa-mir-6807 hsa-mir-7973-2 hsa-mir-1843 hsa-mir-554 hsa-mir-7845 hsa-mir-6868 hsa-mir-24-1 hsa-mir-609 hsa-mir-6827 hsa-mir-4648 hsa-mir-10527 hsa-mir-4696
hsa-mir-10397 hsa-mir-762 hsa-mir-3613 hsa-mir-5695 hsa-mir-4441 hsa-mir-4737 hsa-mir-5707 hsa-mir-4655 hsa-mir-3138 hsa-mir-4714 hsa-let-7f-2 hsa-mir-3132 hsa-mir-6840 hsa-mir-4315-2 hsa-mir-1302-3 hsa-mir-1207 hsa-mir-6780b hsa-mir-3621 hsa-mir-103a-2 hsa-mir-8089 hsa-mir-216a hsa-mir-6831 hsa-mir-6716 hsa-mir-2052 hsa-mir-1538
hsa-mir-139 hsa-mir-6758 hsa-mir-3150b hsa-mir-6165 hsa-mir-2467 hsa-mir-4258 hsa-mir-3912 hsa-mir-4429 hsa-mir-4710 hsa-mir-4751 hsa-mir-3661 hsa-mir-4509-1 hsa-mir-4706 hsa-mir-1252 hsa-mir-1914 hsa-mir-7-1 hsa-mir-1469 hsa-mir-6747 hsa-mir-199a-2 hsa-mir-6732 hsa-mir-4753 hsa-mir-3153 hsa-mir-484 hsa-mir-135b hsa-mir-4799
hsa-mir-4504 hsa-mir-636 hsa-mir-12136 hsa-mir-6870 hsa-mir-4444-1 hsa-mir-1278 hsa-mir-6514 hsa-mir-1234 hsa-mir-4802 hsa-mir-4449 hsa-mir-9901 hsa-mir-3662 hsa-mir-1244-1 hsa-mir-1204 hsa-mir-5683 hsa-mir-4477a hsa-mir-424 hsa-mir-21 hsa-mir-6797 hsa-mir-4640 hsa-let-7i hsa-mir-4270 hsa-mir-10399 hsa-mir-770 hsa-mir-6734
hsa-mir-10396a hsa-mir-4296 hsa-mir-3143 hsa-mir-4795 hsa-mir-153-2 hsa-mir-4642 hsa-mir-4784 hsa-mir-153-1 hsa-mir-6774 hsa-mir-3199-2 hsa-mir-4499 hsa-mir-1273h hsa-mir-10393 hsa-mir-4666a hsa-mir-1205 hsa-mir-9899 hsa-mir-4477b hsa-mir-4428 hsa-mir-6849 hsa-mir-6751 hsa-mir-4523 hsa-mir-3146 hsa-mir-665 hsa-mir-6785 hsa-mir-3187
hsa-mir-593 hsa-mir-6718 hsa-mir-4324 hsa-mir-23b hsa-mir-22 hsa-mir-454 hsa-mir-6504 hsa-mir-6833 hsa-mir-6070 hsa-mir-2355 hsa-mir-4644 hsa-mir-11181 hsa-mir-625 hsa-mir-663a hsa-mir-378e hsa-mir-208a hsa-mir-6832 hsa-mir-6529 hsa-mir-595 hsa-mir-30c-1 hsa-mir-4519 hsa-mir-125a hsa-mir-586 hsa-mir-4690 hsa-mir-9851
hsa-mir-4652 hsa-mir-99b hsa-mir-3171 hsa-mir-544b hsa-mir-1972-1 hsa-mir-30e hsa-mir-28 hsa-mir-6501 hsa-mir-9898 hsa-mir-33b hsa-mir-4483 hsa-mir-4638 hsa-mir-4754 hsa-mir-4760 hsa-mir-4498 hsa-mir-558 hsa-mir-27b hsa-mir-634 hsa-mir-203a hsa-mir-6755 hsa-mir-3121 hsa-mir-425 hsa-mir-1288 hsa-mir-1539 hsa-mir-4506
hsa-mir-4524a hsa-mir-6777 hsa-mir-208b hsa-mir-4530 hsa-mir-3651 hsa-mir-8075 hsa-mir-10522 hsa-mir-6505 hsa-mir-3193 hsa-mir-1265 hsa-mir-1302-10 hsa-let-7e hsa-mir-3686 hsa-mir-939 hsa-mir-4758 hsa-mir-3173 hsa-mir-612 hsa-mir-1291 hsa-mir-6080 hsa-mir-9902-2 hsa-mir-548a-2 hsa-mir-1224 hsa-mir-6737 hsa-mir-337 hsa-mir-301a
hsa-mir-1244-2 hsa-mir-4440 hsa-mir-6132 hsa-mir-559 hsa-mir-98 hsa-mir-101-2 hsa-mir-620 hsa-mir-7974 hsa-mir-626 hsa-mir-3198-2 hsa-mir-320a hsa-mir-320b-1 hsa-mir-1206 hsa-mir-5087 hsa-mir-4698 hsa-mir-3174 hsa-mir-629 hsa-mir-6748 hsa-mir-4291 hsa-mir-4680 hsa-mir-3194 hsa-mir-6757 hsa-mir-340 hsa-mir-3150a hsa-mir-5047
hsa-mir-4741 hsa-mir-1248 hsa-mir-652 hsa-mir-1227 hsa-mir-3666 hsa-mir-4432 hsa-mir-4779 hsa-mir-10394 hsa-mir-590 hsa-mir-4731 hsa-mir-3175 hsa-mir-8087 hsa-mir-2909 hsa-mir-4647 hsa-mir-4422 hsa-mir-146a hsa-mir-1302-11 hsa-mir-4757 hsa-mir-6512 hsa-mir-488 hsa-mir-568 hsa-mir-3922 hsa-mir-6508 hsa-mir-633 hsa-mir-203b
hsa-mir-8071-1 hsa-mir-4485

microRNA set: SFPQ
